Compound: VDM11
Species: Homo sapiens
Database: Probes & Drugs

Targets (6):
- RORC (RAR related orphan receptor C): biochemical pActivity 5.12
- MAPT (microtubule associated protein tau): biochemical pActivity 4.72
- ALDH1A1 (aldehyde dehydrogenase 1 family member A1): biochemical pActivity 4.4
- THRB (thyroid hormone receptor beta): biochemical pActivity 5.45
- HPGD (15-hydroxyprostaglandin dehydrogenase): biochemical pActivity 4.45
- GLA (galactosidase alpha): biochemical pActivity 4.45
